Organism: Homo sapiens
Source: Harmonizome dataset GO Biological Process Annotations 2015
Set type: biological process

Genes (35):
- ABCA1 (ATP binding cassette subfamily A member 1)
- ABCA12 (ATP binding cassette subfamily A member 12)
- ABCA2 (ATP binding cassette subfamily A member 2)
- ABCA7 (ATP binding cassette subfamily A member 7)
- ABCG1 (ATP binding cassette subfamily G member 1)
- ABCG5 (ATP binding cassette subfamily G member 5)
- ABCG8 (ATP binding cassette subfamily G member 8)
- ADIPOQ (adiponectin, C1Q and collagen domain containing)
- APOA1 (apolipoprotein A1)
- APOA2 (apolipoprotein A2)
- APOA5 (apolipoprotein A5)
- APOC1 (apolipoprotein C1)
- APOC2 (apolipoprotein C2)
- APOC3 (apolipoprotein C3)
- APOE (apolipoprotein E)
- CETP (cholesteryl ester transfer protein)
- EGF (epidermal growth factor)
- LAMTOR1 (late endosomal/lysosomal adaptor, MAPK and MTOR activator 1)
- LEP (leptin)
- LIPG (lipase G, endothelial type)
- LRP1 (LDL receptor related protein 1)
- NFKB1 (nuclear factor kappa B subunit 1)
- NFKBIA (NFKB inhibitor alpha)
- NR1H2 (nuclear receptor subfamily 1 group H member 2)
- NR1H3 (nuclear receptor subfamily 1 group H member 3)
- PLA2G10 (phospholipase A2 group X)
- PLTP (phospholipid transfer protein)
- PON1 (paraoxonase 1)
- PPARG (peroxisome proliferator activated receptor gamma)
- PTCH1 (patched 1)
- SCP2 (sterol carrier protein 2)
- SHH (sonic hedgehog signaling molecule)
- SIRT1 (sirtuin 1)
- SREBF2 (sterol regulatory element binding transcription factor 2)
- TSPO (translocator protein)

Gene list: regulation of cholesterol transport
Any process that modulates the frequency, rate or extent of the directed movement of cholesterol into, out of or within a cell, or between cells, by means of some agent such as a transporter or pore. (Gene Ontology, GO_0032374)
Link: http://amigo.geneontology.org/amigo/term/GO:0032374
